Organism: Schizosaccharomyces pombe
Source: Gene Ontology annotations
Aspect: molecular function
Evidence codes: IDA direct assay; IEA electronic annotation

Genes annotated directly (1):
- SPOM_SPAC19G12.09: enables, IDA PMID:16813561; IEA

GO term: indole-3-acetaldehyde reductase (NADH) activity
Catalysis of the reaction: indole-3-ethanol + NAD+ = (indol-3-yl)acetaldehyde + H+ + NADH.
Identifier: GO:0047018
Parent terms: is a alcohol dehydrogenase (NAD+) activity
